Organism: Homo sapiens
Source: ChEA3 tissue library, endocrine glands
Content: genes co-expressed with the factor in samples of this tissue

Co-expressed genes (300):
IPO11, ZBTB26, EIF4G2, POLR2B, ANAPC1, ANKRD33B, AIDA, DESI2, RRAS2, EIF2A, PPP3R1, NTN1, TENT4A, IPO7, NCAPD2, BNC1, SMC3, ALPK2, SLCO1B3, DDX18, EPHA2, PLK2, CEP72, LRCH1, WDFY1,
ZBED4, NSMAF, ZFP91, LBR, TFAP2A, DDX21, DIDO1, MSANTD3, SUZ12, UCK2, SMAD3, PRDM10, MED1, CSGALNACT2, ARHGAP23, CHRDL1, DIS3, PPP4R1, SERTAD4, LSM14B, HEATR1, MCMBP, ANKRD27, JPT2, WAPL,
LITAF, RIPK2, SKI, ZNF263, G3BP1, NEK6, FLNA, TAF5L, AGAP1, AZIN1, FJX1, DNAJB12, XRN2, HNRNPL, NSUN2, LAMC1, AGRN, NUP188, ANKRD50, PRKCE, PATL1, RPL4, MTFR2, EXT1, SP1,
RPS2, PSMD5, PRNP, RACGAP1, UAP1, HNF4G, EIF3A, SYNCRIP, SACK1D, FZD6, TOMM20, NUP98, TRPC1, AC125634.1, PLEC, MGAT5B, SART3, EXOC8, TOX2, DHX9, MSL2, LFNG, SRSF1, QRICH1, EFR3A,
RAD21, PEAR1, PHC2, GTF3C4, GEMIN5, ELK3, KCMF1, SHLD2, NOLC1, TRAM2, PTPN14, SH2D5, TRIO, TOPBP1, EIF3B, ITPRID2, MAPRE1, AGO2, KCNMA1, CYP2J2, EIF1AX, RPSA, TRAM1, TMEM183A, CNTF,
INSYN2B, PALM2AKAP2, TFAM, SNX16, GOLPH3, PPP4R3B, NPM1, HNRNPU, SHC1, ADAMTS3, HKDC1, ZBTB6, MPZL1, XPO4, DNASE1L1, FBXO28, DHX15, IARS1, MTMR1, FAM81A, RFK, ABCA12, UBA2, AFG2B, AC243687.1,
ZNF628, URB2, TEAD4, PRRG1, SLC20A1, FAF2, CPNE7, TAF4, RCC2, TGFBRAP1, CPNE3, AMOTL1, HNRNPK, GEMIN4, SLCO1B7, PHF19, XPO1, FEM1B, SP140, MAPK8, SAPCD2, FGF2, ZBTB44, MFHAS1, U2AF2,
SMC4, ELK4, GALNT14, NUS1P2, IL31RA, AHCTF1, PRKDC, FBXL19, UBASH3B, PKM, NLGN1, POLR3G, PICALM, NBN, CAMSAP2, RAPGEF1, LRRC8E, ADSS2, NRAS, FKBP15, MARCHF7, ELFN2, ZNF142, MMGT1, NCAPD3,
HDGF, TRNP1, USP7, CLIC4, SLCO4A1, TMPO, KPNB1, SIRPB1, ATF1, ATP11B, KIFC1, FLG, PUM2, INCENP, RP11-729L2.2, FANCG, AMOTL2, CPSF6, NIBAN1, HAVCR1, ZIC2, TEAD1, GOLGA2P7, MAP3K7, RASA3,
NCAPH, RAI14, PPP2R5A, RUNX2, SHOC2, TBK1, EPB41L2, APOBEC3B, SLC7A6OS, ECPAS, KIF21A, KRT8P12, MYO1E, NCAPG, HCFC1, PABPC1, RBM12, NCS1, RP5-862P8.2, ZBTB41, MGLL, PLPP4, FOSL1, ANLN, MAK16,
SLC17A3, ETS1, OGFRL1, SH3BP4, UBE2E1, SLC7A1, GLI3, CNIH2, SOCS6, SERBP1, SPRTN, PFKFB3, GBX2, IPO9, CEP55, ASAP1, SPCS3, CSNK2A1, ERBIN, NKX3-2, LRPPRC, C18orf54, BCLAF1, SMTN, IL12A,
CCT4, RP11-356M20.1, ASPM, CENPE, TGS1, KIRREL1, SF3A3, HS3ST3A1, ANKRD28, USP24, ARCN1, BCL9L, SEPTIN10, RP11-564D11.3, ASXL1, TXLNG, RAB35, TM4SF19, CDC25C, SNX25P1, ZNF281, SETD1B, YAP1, ARL4C, IQCJ-SCHIP1

Transcription factor: ZBTB18 (zinc finger and BTB domain containing 18)
